Rheaume Et al.Nat Commun.33 Retina Mouse
Mus musculus, Enrichr library CellMarker 2024

Set type: marker genes of a cell type
Resource: http://bio-bigdata.hrbmu.edu.cn/CellMarker/

Genes (20):
- Chrm5 (cholinergic receptor, muscarinic 5)
- Ctxn3 (cortexin 3)
- Ednrb (endothelin receptor type B)
- Flnc (filamin C, gamma)
- Gprc5b (G protein-coupled receptor, family C, group 5, member B)
- Gsg1l (GSG1-like)
- Guca1b (guanylate cyclase activator 1B)
- Il1rapl2 (interleukin 1 receptor accessory protein-like 2)
- Mybpc3 (myosin binding protein C, cardiac)
- Pcsk9 (proprotein convertase subtilisin/kexin type 9)
- Prph (peripherin)
- S100b (S100 protein, beta polypeptide, neural)
- Sat1 (spermidine/spermine N1-acetyl transferase 1)
- Spp1 (secreted phosphoprotein 1)
- Slc4a4 (solute carrier family 4 (anion exchanger), member 4)
- Spag5 (sperm associated antigen 5)
- Tff3 (trefoil factor 3, intestinal)
- Tmem255b (transmembrane protein 255B)
- Tnxb (tenascin XB)
- Ttc23 (tetratricopeptide repeat domain 23)
